PSMA2 (Homo sapiens): relations recorded in MSigDB transcription factor motif sets

PSMA2 has its expression controlled by MAFG; NFE2L2; RFX1.